Gene set: PMC3553066-2043-9113-2-22-S6.xlsx-DE-Tomlins2007-down-Gene Symbol
Species: Homo sapiens
Database: Enrichr library Rummagene signatures
Study: PMC3553066
Set type: gene sets mined from supplementary tables of open-access papers
Resource: https://rummagene.com/

Labelled down (248):
PALMD, ELF4, KRT14, WFDC2, TMEM254, TMCO1, SON, HADHA, CCDC169, SGCE, CD38, LPAR6, JMJD4, CYP4B1, RND3, CCDC149, GSTM4, EMP2, ALOX5, RAB11B, CMTM3, MAPRE1, SEMA4A, CD46, MAFG,
SMAD4, GSR, GADD45B, SNAP23, SNUPN, CR1L, NIPAL3, CDC14C, SRD5A1, LIMK2, RBM47, COL7A1, PCYT2, ZDHHC18, ATXN7L1, GPX3, SLC12A2, GPC1, MT1X, ARL8B, LSAMP, DST, CSF2RB, STAT3, PGAP4,
VPS39, FYRD1, GNAT1, UBA7, NR4A1, PAK1IP1, LTBP2, ENG, MRPL43, GABRE, NAAA, FOXK2, LSM6, WDR41, SLC2A5, ZNF569, FURIN, TMEM121B, RUBCN, PDE11A, GATA3, SULT2B1, DPP4, TSHR, TPMT,
SORD, TRAPPC13, MBTPS1, SYT1, THSD4, SMC5, PCYOX1, ACP5, ERI1, RHOC, SGK1, GPD1L, SLC39A10, CTSB, POLR3E, EFS, SLC22A3, MMP13, B3GLCT, ID4, TM9SF3, GMPR, LPCAT3, RHOBTB3, COL17A1,
HOXA13, FGD4, MME, LGALSL, ACSS3, CD99, MYOF, NBL1, FCGRT, CCNDBP1, PTN, CCK, EBP, XBP1, LSS, PDE12, PLEKHA6, KRT5, IFITM2, GLG1, LAMB2, OSGIN1, AP1G1, RNF128, MAF,
AMOT, IL1R1, ITM2C, NFIB, IREB2, MRPL39, PLCB4, TGFB3, CDKL3, DPYS, PRIM2, HYI, STXBP6, SYTL4, MICOS10-NBL1, OS9, UBE2J1, SLC18A2, GRK3, GSTM2, ADPRM, SV2B, CDC14B, PEX13, RBBP8,
SOAT1, SNAI2, CARF, PIGN, GPR108, H1-0, ZRANB1, AGTRAP, SLC35A1, ZNF827, ERP29, CYP27A1, ADH5, ARG2, GLUD2, TOM1L2, LIFR, GSTP1, DDX5, MVK, SLC14A1, HMGCS1, RSPH14, STAT1, AHSG,
SYNJ1, APTX, TLE2, MTMR10, SAV1, LGALS3BP, KLF8, CFAP107, TLE5, ZNF532, IFITM3, AKAP7, MT2A, AFF3, NRP2, LAMA3, PDLIM5, ANKH, COL9A1, CR1, KREMEN1, TRIM29, ITGA2, EFEMP2, MBNL2,
PARP6, COPS7A, COG7, RCAN3, TM2D2, SUMF2, PLG, AFDN, CHD3, CPLX3, TP63, GLUD1, SLC25A37, IMMP2L, FZD1, SLC16A5, ANXA1, ANTXR2, SLC49A3, B2M, OTULIN, ST6GALNAC2, FLNB, ERLIN2, MPZL2,
MEIS2, ACIN1, AQP9, GSS, OSTF1, GAS1, PDK2, NCOA4, RNF141, REEP5, ARL4D, DNAJC3, RPAIN, RAB27B, PHF5A, DYNC1I1, DPYD, ZNF395, TBKBP1, MR1, CCDC50, SLC40A1, PDCD4
